GO term: regulation of nitric oxide biosynthetic process
Species: Dictyostelium discoideum
Database: Gene Ontology annotations
Description: Any process that modulates the frequency, rate or extent of the chemical reactions and pathways resulting in the formation of nitric oxide.
Identifier: GO:0045428
Synonyms: regulation of nitric oxide anabolism; regulation of nitric oxide biosynthesis; regulation of nitric oxide formation; regulation of nitric oxide synthesis
Parent terms: is a regulation of biosynthetic process; is a regulation of nitric oxide metabolic process
Regulates: regulates nitric oxide biosynthetic process
Aspect: biological process
Evidence codes: TAS traceable author statement

Genes annotated directly (1):
- nosip (hypothetical protein): involved in, TAS (has input UniProtKB:Q9Y314) PMID:15548660
